# CHEMBL1979883

Organism: Homo sapiens
Source: DSigDB
Evidence: kinase inhibitor profiling, Roche panel

Targets (9):
- AXL (AXL receptor tyrosine kinase): Ki 5.01187 nM
- KDR (kinase insert domain receptor): Ki 12.5893 nM
- FLT4 (fms related receptor tyrosine kinase 4): Ki 3.98107 nM
- MAP4K5 (mitogen-activated protein kinase kinase kinase kinase 5): Ki 6.30957 nM
- FLT1 (fms related receptor tyrosine kinase 1): Ki 0.794328 nM
- CSF1R (colony stimulating factor 1 receptor): Ki 12.5893 nM
- FLT3 (fms related receptor tyrosine kinase 3): Ki 5.01187 nM
- RPS6KA5 (ribosomal protein S6 kinase A5): Ki 5.01187 nM
- RET (ret proto-oncogene): Ki 10.0 nM
